# GO0050733 rs domain binding

Organism: Homo sapiens
Source: miEAA, miRWalk GO mature

microRNAs (34):
hsa-miR-26b-5p hsa-miR-760 hsa-miR-1236-3p hsa-miR-148b-3p hsa-miR-10b-5p hsa-miR-34a-5p hsa-miR-183-5p hsa-miR-99a-5p hsa-miR-19b-3p hsa-miR-374b-5p hsa-miR-455-3p hsa-miR-30a-5p hsa-miR-324-3p hsa-miR-103a-3p hsa-miR-744-5p hsa-let-7b-5p hsa-miR-1301-3p hsa-miR-335-5p hsa-miR-124-3p hsa-miR-92a-3p hsa-miR-505-3p hsa-miR-18a-5p hsa-miR-149-5p hsa-miR-130b-3p hsa-miR-16-5p
hsa-miR-10a-5p hsa-miR-361-5p hsa-miR-1-3p hsa-miR-7-5p hsa-miR-17-5p hsa-miR-193b-3p hsa-miR-222-3p hsa-miR-29c-3p hsa-miR-423-3p
